Organism: Mus musculus
Source: miEAA, miRWalk GO mature

microRNAs (5):
mmu-miR-297a-5p, mmu-miR-223-3p, mmu-miR-17-5p, mmu-miR-340-5p, mmu-miR-301b-3p

microRNA set: GO0000956 nuclear transcribed mrna catabolic process
